Gene list: chloride ion binding
Species: Homo sapiens
Database: Harmonizome dataset GO Molecular Function Annotations 2025
Description: Interacting selectively and non-covalently with chloride ions (Cl-). (Gene Ontology, GO_0031404)
Link: http://amigo.geneontology.org/amigo/term/GO:0031404
Set type: molecular function
Association: gene-molecular function associations from curated gene annotations
Measurement: association by literature curation

Genes (11):
AMY1A, NUDT16, ACE, AMY2A, NPRL3, TDG, AMY1B, LCN1, AMY1C, NQO2, NLGN4X
